GO term: negative regulation of GTPase activity
Species: Canis lupus familiaris
Database: Gene Ontology annotations
Description: Any process that stops or reduces the rate of GTP hydrolysis by a GTPase.
Identifier: GO:0034260
Synonyms: down regulation of GTPase activity; down-regulation of GTPase activity; downregulation of GTPase activity; negative regulation of guanosinetriphosphatase activity
Parent terms: is a regulation of GTPase activity; is a negative regulation of biological process; is a negative regulation of hydrolase activity
Aspect: biological process
Evidence codes: IBA biological aspect of ancestor

Genes annotated directly (1):
- SH3BP4 (SH3 domain binding protein 4): involved in, IBA
